# molybdenum ion transmembrane transporter activity

Organism: Escherichia coli K-12
Source: Gene Ontology annotations
Aspect: molecular function
Evidence codes: NAS non-traceable author statement

Enables the transfer of molybdenum (Mo) ions from one side of a membrane to the other.

Complexes and other annotated entities (1):
- Molybdate ABC transporter complex: enables, NAS PMID:21784948

Identifier: GO:0042888
Parent terms: is a transition metal ion transmembrane transporter activity
